Organism: Homo sapiens
Source: Harmonizome dataset GeneRIF Biological Term Annotations
Set type: biological term
Association: gene-biological term associations from literature-supported statements describing functions of genes
Measurement: association by literature curation

Genes (14):
- APC (APC regulator of Wnt signaling pathway)
- BIRC5 (baculoviral IAP repeat containing 5)
- MAP2K1 (mitogen-activated protein kinase kinase 1)
- HPGD (15-hydroxyprostaglandin dehydrogenase)
- PDE5A (phosphodiesterase 5A)
- PPARD (peroxisome proliferator activated receptor delta)
- SAT1 (spermidine/spermine N1-acetyltransferase 1)
- CDKN1A (cyclin dependent kinase inhibitor 1A)
- WNT1 (Wnt family member 1)
- STAT3 (signal transducer and activator of transcription 3)
- RELA (RELA proto-oncogene, NF-kB subunit)
- CTNNB1 (catenin beta 1)
- EGFR (epidermal growth factor receptor)
- IKBKB (inhibitor of nuclear factor kappa B kinase subunit beta)

Gene set: sulindac
A monocarboxylic acid that is 1-benzylidene-1H-indene which is substituted at positions 2, 3, and 5 by methyl, carboxymethyl, and fluorine respectively, and in which the phenyl group of the benzylidene moiety is substituted at the para position by a methylsulfinyl group. It is a prodrug for the corresponding sulfide, a non-steroidal anti-inflammatory drug, used particularly in the treatment of acute and chronic inflammatory conditions. (Chemical Entities of Biological Interest Ontology, CHEBI_9352)
